mucopolysaccharidosis VI
Caenorhabditis elegans, Alliance of Genome Resources disease annotations

A mucopolysaccharidosis characterized by a deficiency of the lysosomal enzyme N-acetylgalactosamine 4-sulfatase.

Identifier: DOID:12800
Synonyms: ARSB deficiencies; ARSB deficiency; arylsulfatase B deficiencies; Arylsulfatase B Deficiency; deficiency of N-acetylgalactosamine-4-sulfatase; Maroteaux Lamy Syndrome
Parent terms: is a mucopolysaccharidosis
Evidence codes: IEA electronic annotation

Associated genes (1):
- sul-3 (Sulfatase N-terminal domain-containing protein): implicated via orthology, IEA based on ARSB (Hsa), Arsb (Rno); IEA based on ARSB (Hsa), Arsb (Mmu), Arsb (Rno)
